SOX21 (SRY-box transcription factor 21)
Homo sapiens, ChEA3 tissue library, prostate

Content: genes co-expressed with the factor in samples of this tissue

Co-expressed genes (300):
ETV4, B3GALNT1, TNFRSF11A, DAPL1, SPRY4, SYT9, DLG2, KISS1R, CHST2, VSTM5, HIF1A, TPPP3, CTD-2521M24.13, NOX1, SLCO1C1, MSN, XKRYP4, XKRYP5, MAGEB17, RP11-665E10.5, TMEM45B, OFD1P10Y, PSMD4P1, GRPR, AC007322.7,
NEFL, FPR3, OR7E89P, MGAT5, USP9YP19, OFD1P9Y, CLTRN, RBMY2AP, AC009947.2, CRYBA4, RP1-127L4.10, PLPPR5, PFN2, PPARG, RP11-281P11.1, RP4-742C19.12, TSPY12P, RNF182, RPE65, H2AC25, FOXB2, SMIM3, FZD8, ELOCP17, RBMY2HP,
RP13-347D8.1, COL13A1, CDY14P, CDY23P, XKRYP6, BHLHE41, NEU2, INSIG2, P4HA1, IFI27, PRYP3, IL37, PPP1R12BP1, USP9YP13, ELOCP11, ELOCP16, APOBEC3C, FOXL1, NR0B1, PDE3A, RIN2, GSDMD, LPAR1, SLC5A12, RP11-545J16.1,
XKRX, FUT8, RP11-80F22.8, TBC1D3, PLAT, H2AP, SHISA3, AKAP12, LOC401913, RP11-427G18.1, CDY12P, CDY13P, OFD1P12Y, CYRIB, ARB2BP, HEY1, PRY2, FGF7P2, MAP9, RP11-704M14.2, KRT8P41, SLC35F2, ANXA7, PRSS3, UBE2E1,
MAP4K4, AC000041.10, ADO, KLK14, ATG16L1, NMD3, AP1S2, BOD1, AP3M1, PHKA1, IQCJ, KRTAP4-9, H2AC9P, PPP1R12BP2, AC009947.5, TRIQK, ELOCP15, ELOCP8, UGT2B25P, NRP1, WDR13, PLPBP, GDPD1, RP6-24A23.6, SERPINB7,
SPAG9, SIRPB3P, USP9YP11, SLCO4A1, LYPD6, ERAS, MPRIP, VCL, EPB41L3, EGF, RP1-261G23.4, KRT81, RIPK2, TM4SF1, LAS1L, LXN, F5, FNTB, ISX, CDY15P, DDHD2, XK, ADGRF5, DYNLT3, FN1,
RBMY1F, TRBV21OR9-2, UBE2Z, UTP23, CHML, COX11, SUCO, PRAC1, SPIRE1, ITGB1, RP11-1036E20.7, GLO1, AC007274.5, AC016694.2, ARHGAP29, WDR45B, RBMY1J, RP11-665E10.1, NIPA1, CCNY, DUSP4, ISG15, OAS3, FAM131B, RP11-373A6.1,
FBP1, SPRED1, RP11-396M11.1, SCNN1B, SYT16, RP4-673D20.4, SPIN4, PLS3, RBMY2YP, GPR153, ERGIC2, RBMY2JP, TMEM156, CNTNAP3P2, SEC24C, SLC25A43, TNNT1, AC007274.2, P2RY1, SPAG4, CGRRF1, RFTN1P1, SLC5A1, KRT37, TWIST1,
PDE8B, PIK3C3, DERL1, AC006033.22, H4C8, RP11-790I12.6, LRATD2, C2CD2, EGLN3, SLC20A1, FGFR1OP2, PLPP5, DKK1, HSFY7P, HSFY8P, RASSF8, TMEM158, OAS1, HACD2, LOXL1, CPOX, USP9YP17, CDH11, PLOD1, GALNT2,
MAP4K3, OPRL1, PDE1C, CAMK2G, PSMC6, NRBF2, CHST7, USP12, RP11-275A14.1, ZNF251, KRTAP1-5, ABLIM3, CA12, LAMP5, RP11-115N12.1, CTC-458A3.1, ZNF185, POLR3A, BMAL2, PLD6, NGEF, VIRMA, HPSE2, PPEF2, TRGJP2,
GPR4, PGK1, INHBB, DPF3, TUBAP1, PLCXD3, DNAJC9, PEX6, PKIA, SGCD, BCAR3, PTK2, RP11-96J19.4, LA16C-13E4.3, RBMY1KP, TMEM123, OAS2, DCBLD2, RAP2A, SLC16A3, RP11-193H5.8, TMEM200C, MMP20, SIPA1L1, CDCP1,
RASL11A, RP4-535B20.2, SULF2, RP13-766D20.1, CLMP, RP11-441M10.1, KLF10, BARX1, AWAT2, HLA-DRB8, C5orf46, OFD1P13Y, CA4, PARD3, IRF7, VEGFC, BST2, PCTP, VCF1, SPTSSB, H2AC8, ADAM19, CUL2, SNAPC1, H2BC8
